Organism: Homo sapiens
Source: Probes & Drugs

Targets (4):
- TGR: biochemical pActivity 4.0
- FFP: biochemical pActivity 4.05
- HTT (huntingtin): biochemical pActivity 4.45
- NPSR1 (neuropeptide S receptor 1): biochemical pActivity 4.6

Compound: WAY-351693
